Organism: Homo sapiens
Source: Enrichr library HMDB Metabolites
Set type: enzymes and proteins linked to a metabolite
Resource: http://www.hmdb.ca/downloads

Genes (90):
- BBOX1 (gamma-butyrobetaine hydroxylase 1)
- GGT5 (gamma-glutamyltransferase 5)
- P4HA2 (prolyl 4-hydroxylase subunit alpha 2)
- LIPA (lipase A, lysosomal acid type)
- CA4 (carbonic anhydrase 4)
- IDH1 (isocitrate dehydrogenase (NADP(+)) 1)
- MLYCD (malonyl-CoA decarboxylase)
- HIF1AN (hypoxia inducible factor 1 subunit alpha inhibitor)
- PLOD1 (procollagen-lysine,2-oxoglutarate 5-dioxygenase 1)
- CA3 (carbonic anhydrase 3)
- CA13 (carbonic anhydrase 13)
- CA6 (carbonic anhydrase 6)
- NSDHL (NAD(P) dependent 3-beta-hydroxysteroid dehydrogenase NSDHL)
- CA9 (carbonic anhydrase 9)
- OXSM (3-oxoacyl-ACP synthase, mitochondrial)
- UXS1 (UDP-glucuronate decarboxylase 1)
- SPTLC2 (serine palmitoyltransferase long chain base subunit 2)
- ALAS1 (5'-aminolevulinate synthase 1)
- PISD (phosphatidylserine decarboxylase)
- CA14 (carbonic anhydrase 14)
- DLD (dihydrolipoamide dehydrogenase)
- MSMO1 (methylsterol monooxygenase 1)
- CA2 (carbonic anhydrase 2)
- IDH3B (isocitrate dehydrogenase (NAD(+)) 3 non-catalytic subunit beta)
- ODC1 (ornithine decarboxylase 1)
- HSD17B7 (hydroxysteroid 17-beta dehydrogenase 7)
- TMLHE (trimethyllysine hydroxylase, epsilon)
- GLDC (glycine decarboxylase)
- HPD (4-hydroxyphenylpyruvate dioxygenase)
- ALDH6A1 (aldehyde dehydrogenase 6 family member A1)
- BCKDHA (branched chain keto acid dehydrogenase E1 subunit alpha)
- UPB1 (beta-ureidopropionase 1)
- IDH3G (isocitrate dehydrogenase (NAD(+)) 3 non-catalytic subunit gamma)
- PHYH (phytanoyl-CoA 2-hydroxylase)
- QPRT (quinolinate phosphoribosyltransferase)
- AMD1 (adenosylmethionine decarboxylase 1)
- PGD (phosphogluconate dehydrogenase)
- ALDH1L1 (aldehyde dehydrogenase 1 family member L1)
- CA5A (carbonic anhydrase 5A)
- PKLR (pyruvate kinase L/R)
- CPOX (coproporphyrinogen oxidase)
- CA7 (carbonic anhydrase 7)
- ALAS2 (5'-aminolevulinate synthase 2)
- PCK1 (phosphoenolpyruvate carboxykinase 1)
- PDHA1 (pyruvate dehydrogenase E1 subunit alpha 1)
- GAD1 (glutamate decarboxylase 1)
- ASPH (aspartate beta-hydroxylase)
- HDC (histidine decarboxylase)
- CES2 (carboxylesterase 2)
- DDC (dopa decarboxylase)
- CA8 (carbonic anhydrase 8 (inactive))
- IDH2 (isocitrate dehydrogenase (NADP(+)) 2)
- GCDH (glutaryl-CoA dehydrogenase)
- CPS1 (carbamoyl-phosphate synthase 1)
- ME1 (malic enzyme 1)
- GGT7 (gamma-glutamyltransferase 7)
- CSAD (cysteine sulfinic acid decarboxylase)
- CA12 (carbonic anhydrase 12)
- FASN (fatty acid synthase)
- PAICS (phosphoribosylaminoimidazole carboxylase and phosphoribosylaminoimidazolesuccinocarboxamide synthase)
- PLOD3 (procollagen-lysine,2-oxoglutarate 5-dioxygenase 3)
- ACMSD (aminocarboxymuconate semialdehyde decarboxylase)
- MVD (mevalonate diphosphate decarboxylase)
- GGT1 (gamma-glutamyltransferase 1)
- CES5A (carboxylesterase 5A)
- ME2 (malic enzyme 2)
- OGDH (oxoglutarate dehydrogenase)
- OGDHL (oxoglutarate dehydrogenase L)
- BCKDHB (branched chain keto acid dehydrogenase E1 subunit beta)
- P4HA1 (prolyl 4-hydroxylase subunit alpha 1)
- PPCDC (phosphopantothenoylcysteine decarboxylase)
- TYR (tyrosinase)
- GGT6 (gamma-glutamyltransferase 6)
- SPTLC1 (serine palmitoyltransferase long chain base subunit 1)
- PLOD2 (procollagen-lysine,2-oxoglutarate 5-dioxygenase 2)
- UROD (uroporphyrinogen decarboxylase)
- UMPS (uridine monophosphate synthetase)
- CA5B (carbonic anhydrase 5B)
- DDT (D-dopachrome tautomerase)
- DLAT (dihydrolipoamide S-acetyltransferase)
- AZIN2 (antizyme inhibitor 2)
- PDHB (pyruvate dehydrogenase E1 subunit beta)
- GAD2 (glutamate decarboxylase 2)
- P4HA3 (prolyl 4-hydroxylase subunit alpha 3)
- CA1 (carbonic anhydrase 1)
- ME3 (malic enzyme 3)
- PKM (pyruvate kinase M1/2)
- IDH3A (isocitrate dehydrogenase (NAD(+)) 3 catalytic subunit alpha)
- CES1 (carboxylesterase 1)
- PDHA2 (pyruvate dehydrogenase E1 subunit alpha 2)

Gene set: Carbon dioxide (HMDB01967)
